# peripheral artery disease

Organism: Mus musculus
Source: Alliance of Genome Resources disease annotations
Evidence codes: IEA electronic annotation

An artery disease that is characterized by build up of plaque in the arteries that carry blood to your head, organs, and limbs.

Associated genes (12):
- Adipoq (adiponectin, C1Q and collagen domain containing): marker via orthology, IEA based on ADIPOQ (Hsa)
- B2m (beta-2 microglobulin): marker via orthology, IEA based on B2M (Hsa)
- Ccn1 (cellular communication network factor 1): marker via orthology, IEA based on CCN1 (Hsa)
- Dab2ip (disabled 2 interacting protein): implicated via orthology, IEA based on DAB2IP (Hsa)
- Mthfr (methylenetetrahydrofolate reductase): implicated via orthology, IEA based on MTHFR (Hsa)
- Npy (neuropeptide Y): marker via orthology, IEA based on NPY (Hsa)
- Npy1r (neuropeptide Y receptor Y1): marker via orthology, IEA based on NPY1R (Hsa)
- Npy2r (neuropeptide Y receptor Y2): marker via orthology, IEA based on NPY2R (Hsa)
- Npy5r (neuropeptide Y receptor Y5): marker via orthology, IEA based on NPY5R (Hsa)
- P2ry12 (purinergic receptor P2Y, G-protein coupled 12): implicated via orthology, IEA based on P2RY12 (Hsa)
- Serpine1 (serine (or cysteine) peptidase inhibitor, clade E, member 1): marker via orthology, IEA based on SERPINE1 (Hsa)
- Trpa1 (transient receptor potential cation channel, subfamily A, member 1): marker via orthology, IEA based on Trpa1 (Rno)

Identifier: DOID:0050830
Synonyms: peripheral arterial disease; peripheral arterial diseases; peripheral artery diseases
Parent terms: is a artery disease; is a atherosclerosis; is a peripheral vascular disease
